GO term: negative regulation of protein sumoylation
Species: Candidozyma auris
Database: Gene Ontology annotations
Description: Any process that stops, prevents, or reduces the frequency, rate or extent of the addition of SUMO groups to a protein.
Identifier: GO:0033234
Synonyms: negative regulation of sumoylation
Parent terms: is a regulation of protein sumoylation; is a negative regulation of protein modification by small protein conjugation or removal
Regulates: negatively regulates protein sumoylation
Aspect: biological process
Evidence codes: IEA electronic annotation

Genes annotated directly (1):
- B9J08_003551: acts upstream of or within, IEA
